Gene set: early endosome morphology variant WBPhenotype:0002092
Species: Caenorhabditis elegans
Database: WormEnrichr library Phenotypes WormBase 2018
Set type: genes associated with a phenotype

Genes (9):
lpin-1, vps-34, hpo-34, F25H2.4, sand-1, ifo-1, mboa-7, vps-15, F49C12.12
